Disease: Epidermal Cyst
Species: Rattus norvegicus
Database: Rat Genome Database disease ontology annotations
Description: Intradermal or subcutaneous saclike structure, the wall of which is stratified epithelium containing keratohyalin granules.
Identifier: DOID:9005841
Synonyms: EIC; epidermal cysts; Epidermal inclusion cyst; epidermoid cyst; epidermoid cysts; sebaceous cyst
Parent terms: is a Cysts
Evidence codes: ISO sequence orthology

Genes annotated directly (2):
- Map2k2 (mitogen activated protein kinase kinase 2): ISO from ClinVar PMID:17366577
- Lmbrd2 (LMBR1 domain containing 2): ISO from ClinVar PMID:25741868
